flavonol-3-O-beta-glucoside O-malonyltransferase activity
Arabidopsis thaliana, Gene Ontology annotations

Catalysis of the reaction: flavonol 3-O-beta-D-glucoside + malonyl-CoA = malonyl-flavonol 3-O-beta-D-glucoside + CoA.

Identifier: GO:0047165
Parent terms: is a O-malonyltransferase activity
Aspect: molecular function
Evidence codes: EXP inferred from experiment; IEA electronic annotation

Genes annotated directly (1):
- PMAT1 (HXXXD-type acyl-transferase family protein): enables, EXP PMID:20626660; IEA
